HP_SINGLE_LINEAGE_MYELODYSPLASIA
Homo sapiens, MSigDB 2026.2.Hs, Human Phenotype Ontology

Single lineage myelodysplasia. Abnormality/dysplasia of a single myeloid cell (erythroid, granulocytic, or megakaryocytic). [https://orcid.org/0000-0003-2945-4463]

Exact source: HP:0012150

Members (5):
- ERBB3 (erb-b2 receptor tyrosine kinase 3)
- TET2 (tet methylcytosine dioxygenase 2)
- SF3B1 (splicing factor 3b subunit 1)
- HSPA9 (heat shock protein family A (Hsp70) member 9)
- HSCB (HscB mitochondrial iron-sulfur cluster cochaperone)
